Organism: Xenopus laevis
Source: Gene Ontology annotations
Aspect: molecular function
Evidence codes: IEA electronic annotation; ISS sequence or structural similarity

Genes annotated directly (2):
- dna2.S: enables, ISS
- twnk.L: enables, IEA; ISS

Genes annotated directly: enables, IEA (4):
- ddx11.L
- ercc2.L (excision repair cross-complementation group 2 L homeolog)
- pif1.L
- zgrf1.L (zinc finger, GRF-type containing 1 L homeolog)

GO term: 5'-3' DNA helicase activity
Unwinding a DNA helix in the 5' to 3' direction, driven by ATP hydrolysis.
Identifier: GO:0043139
Synonyms: 5' to 3' DNA helicase activity; ATP-dependent 5' to 3' DNA helicase activity; ATP-dependent 5'-3' DNA helicase activity
Parent terms: is a DNA helicase activity
